Organism: Homo sapiens
Source: Harmonizome dataset GeneRIF Biological Term Annotations
Set type: biological term
Association: gene-biological term associations from literature-supported statements describing functions of genes
Measurement: association by literature curation

Genes (11):
SRCAP, KAT5, CXCR2, EP400, MYC, NOTCH1, H2AZ1, CCR2, RAD51, CDKN1A, NOTCH3

Gene set: p400
